C5orf24 (Homo sapiens): relations recorded in curated interaction databases

C5orf24 interacts with ACTN3 (BioGRID) [PMID 33961781]; ADO (IntAct/BioGRID) [PMID 28514442]; AIM2 (IntAct/BioGRID) [PMID 25665578]; ARHGEF19 (IntAct/BioGRID) [PMID 32203420]; ATF1 (BioGRID) [PMID 25192599]; ATP1A4 (BioGRID) [PMID 33961781]; ATP2A1 (BioGRID) [PMID 33961781]; ATP2A3 (BioGRID) [PMID 33961781]; BCAR1 (BioGRID) [PMID 33001583]; CAB39 (IntAct/BioGRID) [PMID 28514442, 33961781]; CCT5 (BioGRID) [PMID 35831314]; CHFR (IntAct/BioGRID) [PMID 28514442, 33961781]; CIC (BioGRID) [PMID 29844126]; CREB1 (IntAct/BioGRID) [PMID 25609649]; DCAF16 (IntAct/BioGRID) [PMID 28514442, 33961781]; EFEMP2 (IntAct/BioGRID) [PMID 25416956]; FOXC1 (IntAct/BioGRID) [PMID 25609649]; FOXC2 (IntAct/BioGRID) [PMID 25609649]; FUS (BioGRID) [PMID 25192599]; GOPC (IntAct/BioGRID) [PMID 28514442, 33961781]; H3-3A (BioGRID) [PMID 36089195]; H3-3B (BioGRID) [PMID 36089195]; H3C1 (BioGRID) [PMID 36089195]; H3C10 (BioGRID) [PMID 36089195]; H3C11 (BioGRID) [PMID 36089195].
C5orf24 interacts with H3C12 (BioGRID) [PMID 36089195]; H3C2 (BioGRID) [PMID 36089195]; H3C3 (BioGRID) [PMID 36089195]; H3C4 (BioGRID) [PMID 36089195]; H3C6 (BioGRID) [PMID 36089195]; H3C7 (BioGRID) [PMID 36089195]; H3C8 (BioGRID) [PMID 36089195]; MAPK9 (IntAct/BioGRID) [PMID 28514442, 33961781]; MEIS1 (IntAct/BioGRID) [PMID 28514442, 33961781]; MMGT1 (IntAct/BioGRID) [PMID 26496610]; MYC (BioGRID) [PMID 29467282]; MYH3 (BioGRID) [PMID 33961781]; MYH7B (BioGRID) [PMID 33961781]; PBX1 (IntAct/BioGRID) [PMID 28514442, 33961781]; PBX2 (IntAct/BioGRID) [PMID 28514442, 33961781]; PBX3 (IntAct/BioGRID) [PMID 28514442, 33961781]; PCDHB15 (IntAct/BioGRID) [PMID 26496610]; PIAS2 (IntAct/BioGRID) [PMID 32296183]; PKNOX1 (IntAct/BioGRID) [PMID 28514442]; PKNOX2 (IntAct/BioGRID) [PMID 28514442, 33961781]; POTEE (BioGRID) [PMID 33961781]; PPP2R2D (IntAct/BioGRID) [PMID 28514442, 33961781]; PYHIN1 (IntAct/BioGRID) [PMID 25665578]; SKA3 (BioGRID) [PMID 33106477]; SNX18 (BioGRID) [PMID 33961781].
C5orf24 interacts with SNX27 (BioGRID) [PMID 34315543]; STK11 (IntAct/BioGRID) [PMID 28514442, 33961781]; STRADA (IntAct/BioGRID) [PMID 28514442, 33961781]; TNIP2 (BioGRID) [PMID 27609421]; TUBA3C (BioGRID) [PMID 33961781]; WDR45B (IntAct/BioGRID) [PMID 28514442, 33961781]; XPO1 (BioGRID) [PMID 35831314]; ZRANB1 (BioGRID) [PMID 35944360].